# SUPM2

Organism: Homo sapiens
Source: Harmonizome dataset CCLE Cell Line Gene Mutation Profiles
Set type: cell line
Association: gene-cell line associations by mutation of gene in cell line
Measurement: gene mutation by hybrid capture sequencing

Human anaplastic large cell lymphoma (ALCL) cell line; derived from the cerebrospinal fluid of a 5-year-old girl with refractory malignant histiocytosis. (BRENDA Tissue and Enzyme Source Ontology, BTO_0004775)

Genes (59):
TGFB2, GRIA3, AAK1, FGFR3, FGF1, CXCL12, CACNB2, NCAM1, KSR1, CNTN6, MAML2, FLT1, RASA3, NEK3, PGGT1B, PAX3, PMS1, FLI1, ZNF608, ELL, HNF1A, VEGFC, MAML3, PI4KA, AKAP9,
PDE4DIP, MAST4, TEC, NPAP1, NIM1K, ILK, TP63, EP300, MYLK, HIPK3, CHD1, ITPR2, MAPKAPK3, HEPH, ADAM28, NPR1, ETV1, STAG3, ZBTB16, PIP5KL1, MAP3K14, EHBP1, CDK11A, NCOA3, KMT2C,
ADAM17, AKAP12, RECQL4, ADAM29, NR1H2, SLCO4A1, PRKDC, FGFR4, MAP3K1
